Organism: Caenorhabditis elegans
Source: WormEnrichr library GO Molecular Function GeneRIF
Set type: genes linked to the term through PubMed papers that mention both

Genes (18):
- apl-1 (Amyloid-beta-like protein)
- cup-4 (Acetylcholine receptor-like protein cup-4)
- dat-1 (Sodium-dependent dopamine transporter)
- dma-1 (LRRCT domain-containing protein)
- exc-4 (Chloride intracellular channel exc-4)
- hrg-1 (Heme transporter hrg-1)
- inx-6 (Innexin-6)
- lin-18 (Inactive tyrosine-protein kinase RYK)
- mec-4 (Degenerin mec-4)
- mib-1 (RING-type domain-containing protein)
- mps-1 (MiRP K channel accessory Subunit)
- nac-3 (Sodium-dependent high-affinity dicarboxylate transporter 3)
- nhx-2 (Na(+)/H(+) exchanger protein 2)
- pkd-2 (Polycystin-2)
- rab-10 (Ras-related protein Rab-10)
- slo-1 (BK channel;Calcium-activated potassium channel slo-1)
- tmc-1 (Transmembrane channel-like protein 1)
- unc-116 (Kinesin heavy chain)

Gene list: P-P-bond-hydrolysis-driven transmembrane transporter activity (GO:0015405)
